Organism: Mus musculus
Source: Mouse Genome Informatics, Mammalian Phenotype annotations of single-gene genotypes

Genes whose perturbation gives this phenotype (2):
- Os (oligosyndactylism): Os/Os<+>
- Zeb1 (zinc finger E-box binding homeobox 1): Zeb1<tm2Yhi>/Zeb1<tm2Yhi> PMID:9389660

Phenotype: abnormal navicular morphology
any structural anomaly of the oval-shaped tarsal bone found between the talus and the 3 cuneiform bones
Identifier: MP:0009727
Synonyms: abnormal central tarsal bone morphology
Parent terms: is a abnormal tarsal bone morphology
